GO term: polyuridylation-dependent mRNA catabolic process
Species: Macaca mulatta
Database: Gene Ontology annotations
Description: The chemical reactions and pathways resulting in the breakdown of a messenger RNA (mRNA) molecule, initiated by the enzymatic addition of a sequence of uridylyl residues (polyuridylation) at the 3' end of the target mRNA.
Identifier: GO:1990074
Parent terms: is a mRNA catabolic process; is a modification-dependent macromolecule catabolic process; is a mRNA destabilization
Aspect: biological process
Evidence codes: IBA biological aspect of ancestor; IEA electronic annotation

Genes annotated directly (4):
- DIS3L2 (DIS3 like 3'-5' exoribonuclease 2): involved in, IEA
- TUT1 (terminal uridylyl transferase 1, U6 snRNA-specific): involved in, IBA
- TUT4 (terminal uridylyl transferase 4): involved in, IBA
- TUT7 (terminal uridylyl transferase 7): involved in, IBA
